# TG(20:3(5Z,8Z,11Z)/20:5(5Z,8Z,11Z,14Z,17Z)/20:2n6)

Organism: Homo sapiens
Source: Harmonizome dataset HMDB Metabolites of Enzymes
Set type: metabolite
Association: protein-metabolite associations by manual literature curation
Measurement: association by literature curation

Genes (34):
PNPLA3, PNPLA4, MOGAT3, CES1, LIPG, MTTP, MOGAT2, CPT2, LIPA, PNLIPRP1, CPT1A, PLB1, LIPC, LIPE, PNLIP, LPL, CEL, APOE, APOC3, SLC27A1, APOA4, MOGAT1, DGAT1, APOA5, P4HB,
APOA1, CPT1B, LIPF, MGLL, DGAT2, PNLIPRP2, CD36, APOB, CETP

Link: http://www.hmdb.ca/metabolites/HMDB51342
